paralysis
Homo sapiens, Harmonizome dataset GeneRIF Biological Term Annotations

Paralysis of voluntary muscles means loss of contraction due to interruption of one or more motor pathways from the brain to the muscle fibers. Although the word paralysis is often used interchangeably to mean either complete or partial loss of muscle strength, it is preferable to use paralysis or plegia for complete or severe loss of muscle strength, and paresis for partial or slight loss. Motor paralysis results from deficits of the upper motor neurons (corticospinal, corticobulbar, or subcorticospinal). Motor paralysis is often accompanied by an impairment in the facility of movement. (Human Phenotype Ontology, HP_0003470)

Set type: biological term
Association: gene-biological term associations from literature-supported statements describing functions of genes
Measurement: association by literature curation

Genes (26):
SCN4A ALS2 CHD7 BCHE TRPV4 PRX TNFSF10 SLC25A19 NEFL MIF FUS VEGFA CLDN19 SLC12A3 CACNA1S HSPA4 MPZ SEPTIN9 CACNA1A OAS1 IL16 ABCC9 KCNJ2 TARDBP HSPB1
SOD1
